Disease: spondyloepimetaphyseal dysplasia with joint laxity type 3
Species: Caenorhabditis elegans
Database: Alliance of Genome Resources disease annotations
Description: A spondyloepimetaphyseal dysplasia with joint laxity characterized by multiple joint dislocations at birth, severe joint laxity, scoliosis, gracile metacarpals and metatarsals, delayed bone age, and poorly ossified carpal and tarsal bones that has material basis in homozygous or compound heterozygous mutation in the EXOC6B gene on chromosome 2p13.2.
Identifier: DOID:0112200
Synonyms: EXOC6B-RELATED CONDITION; SEMDJL3
Parent terms: is a autosomal recessive disease; is a spondyloepimetaphyseal dysplasia with joint laxity
Evidence codes: IEA electronic annotation

Associated genes (1):
- sec-15 (Exocyst complex component 6): implicated via orthology, IEA based on EXOC6B (Hsa)
